GO term: inclusion body assembly
Species: Mus musculus
Database: Gene Ontology annotations
Description: The aggregation, arrangement and bonding together of a set of components to form an inclusion body.
Identifier: GO:0070841
Parent terms: is a cellular component assembly
Child terms with annotated genes: aggresome assembly (7); neurofibrillary tangle assembly (1)
Aspect: biological process
Evidence codes: IMP mutant phenotype

Genes annotated directly (3):
- Epg5 (ectopic P-granules 5 autophagy tethering factor): acts upstream of or within, IMP PMID:27715390
- Mfsd8 (major facilitator superfamily domain containing 8): acts upstream of or within, IMP PMID:27654426
- Psap (prosaposin): acts upstream of or within, IMP PMID:9678511

Further genes annotated to more specific terms (8):
Pmp22, Ubd, Dlgap1, Trim37, Hsp90aa1, Hdac6, Vcp, Prkn
